acromesomelic dysplasia 4
Rattus norvegicus, Alliance of Genome Resources disease annotations

An acromesomelic dysplasia that is characterized by disproportionate short stature due to mesomelic shortening of the limbs and that has material basis in homozygous mutation in the PRKG2 gene on chromosome 4q21.

Identifier: DOID:0081238
Synonyms: AMD4
Parent terms: is a autosomal recessive disease; is a acromesomelic dysplasia
Evidence codes: IEA electronic annotation

Associated genes (1):
- Prkg2 (protein kinase cGMP-dependent 2): implicated via orthology, IEA based on PRKG2 (Hsa)
